abnormal nucleosome organization
Schizosaccharomyces pombe, PomBase single-locus phenotype annotations

A cellular process phenotype observed in the vegetative growth phase of the life cycle in which nucleosome organization is abnormal. Nucleosome organization results in the assembly, arrangement of constituent parts, or disassembly of one or more nucleosomes.

Identifier: FYPO:0005521
Synonyms: abnormal nucleosome organisation; abnormal nucleosome organization during vegetative growth
Parent terms: is a abnormal chromatin organization during vegetative growth

Genes whose perturbation gives this phenotype (2):
- med15 (mediator complex subunit Med15): med15delta (deletion, Chromatin immunoprecipitation experiment) PMID:20622008
- hrp3 (CHD family chromatin remodeller Hrp3): hrp3-K406A (amino_acid_mutation, Not assayed or wild type, Other) PMID:22990236; hrp3delta (deletion, Other) PMID:22990236
